Organism: Homo sapiens
Source: Gene Ontology annotations
Aspect: biological process
Evidence codes: IDA direct assay

Genes annotated directly (1):
- G6PD (glucose-6-phosphate dehydrogenase): involved in, IDA PMID:5643703

GO term: pentose biosynthetic process
The chemical reactions and pathways resulting in the formation of a pentose, any monosaccharide with a chain of five carbon atoms in the molecule.
Identifier: GO:0019322
Synonyms: pentose anabolism; pentose biosynthesis; pentose formation; pentose synthesis
Parent terms: is a pentose metabolic process; is a monosaccharide biosynthetic process
